PITX1 (paired like homeodomain 1)
Homo sapiens, DoRothEA, low-confidence levels D and E

Confidence scale: A (highest, curated) to E (lowest, predicted from motifs or co-expression)

Confidence D, negative mode of regulation (11):
GNRH1 HES1 IRF7 IFNA1 TRIB2 IRF2 JUN NKX3-1 RUNX1 RUNX2 TERT

Confidence D, positive mode of regulation (5):
- DUX4 (double homeobox 4)
- FSHB (follicle stimulating hormone subunit beta)
- LHB (luteinizing hormone subunit beta)
- PRL (prolactin)
- TBX4 (T-box transcription factor 4)
